# positive regulation of oxidative stress-induced neuron intrinsic apoptotic signaling pathway

Organism: Sus scrofa
Source: Gene Ontology annotations
Aspect: biological process
Evidence codes: IEA electronic annotation

Any process that activates or increases the frequency, rate or extent of oxidative stress-induced neuron intrinsic apoptotic signaling pathway.

Genes annotated directly (1):
- FBXW7 (F-box and WD repeat domain containing 7): involved in, IEA

Identifier: GO:1903378
Synonyms: positive regulation of neuron intrinsic apoptotic signaling pathway in response to oxidative stress; up regulation of neuron intrinsic apoptotic signaling pathway in response to oxidative stress; up-regulation of neuron intrinsic apoptotic signaling pathway in response to oxidative stress; upregulation of neuron intrinsic apoptotic signaling pathway in response to oxidative stress
Parent terms: is a positive regulation of neuron apoptotic process; is a positive regulation of oxidative stress-induced intrinsic apoptotic signaling pathway; is a regulation of oxidative stress-induced neuron intrinsic apoptotic signaling pathway
Regulates: positively regulates neuron intrinsic apoptotic signaling pathway in response to oxidative stress
